Gene set: Fetal Development-L2-Muscle-Myeloid Cells
Species: Homo sapiens
Database: Enrichr library Azimuth 2023
Set type: marker genes of a cell type
Resource: https://azimuth.hubmapconsortium.org/

Genes (9):
NCF4, CTBS, MYL1, HLA-DMA, TPM2, SIRPB2, HLA-DOA, SIGLEC1, TMEM97
